# Bai3

Organism: Mus musculus
Source: miEAA, miRTarBase mature

microRNAs (3):
mmu-miR-181a-5p, mmu-miR-340-5p, mmu-miR-425-5p
